# Abnormal Sperm Head Morphology MP:0009230

Organism: Mus musculus
Source: Enrichr library MGI Mammalian Phenotype Level 4 2024
Set type: genes associated with a phenotype
Resource: http://www.informatics.jax.org/

Genes (109):
- Actl7b (actin-like 7b)
- Adad2 (adenosine deaminase domain containing 2)
- Adgb (androglobin)
- Agbl5 (ATP/GTP binding protein-like 5)
- Agpat3 (1-acylglycerol-3-phosphate O-acyltransferase 3)
- Ahr (aryl-hydrocarbon receptor)
- Ak7 (adenylate kinase 7)
- Arl2bp (ADP-ribosylation factor-like 2 binding protein)
- Arsa (arylsulfatase A)
- Aurkc (aurora kinase C)
- Baz1a (bromodomain adjacent to zinc finger domain 1A)
- Bmi1 (Bmi1 proto-oncogene, polycomb ring finger)
- Brd7 (bromodomain containing 7)
- Brdt (bromodomain, testis-specific)
- Brwd1 (bromodomain and WD repeat domain containing 1)
- Bscl2 (BSCL2 lipid droplet biogenesis associated, seipin)
- Camk4 (calcium/calmodulin-dependent protein kinase IV)
- Ccdc28a (coiled-coil domain containing 28A)
- Ccdc42 (coiled-coil domain containing 42)
- Ccdc62 (coiled-coil domain containing 62)
- Cd59a (CD59a antigen)
- Cdc14a (CDC14 cell division cycle 14A)
- Cdk16 (cyclin dependent kinase 16)
- Cep78 (centrosomal protein 78)
- Cetn1 (centrin 1)
- Cfap119 (cilia and flagella associated protein 119)
- Cfap157 (cilia and flagella associated protein 157)
- Cfap43 (cilia and flagella associated protein 43)
- Cfap65 (cilia and flagella associated protein 65)
- Cfap69 (cilia and flagella associated protein 69)
- Cib4 (calcium and integrin binding family member 4)
- Clip1 (CAP-GLY domain containing linker protein 1)
- Cmtm4 (CKLF-like MARVEL transmembrane domain containing 4)
- Cnot7 (CCR4-NOT transcription complex, subunit 7)
- Cox7b2 (cytochrome c oxidase subunit 7B2)
- Csnk2a2 (casein kinase 2, alpha prime polypeptide)
- Cul4a (cullin 4A)
- Dcaf17 (DDB1 and CUL4 associated factor 17)
- Dcaf8 (DDB1 and CUL4 associated factor 8)
- Dcun1d1 (defective in cullin neddylation 1 domain containing 1)
- Dlec1 (deleted in lung and esophageal cancer 1)
- Dnah2 (dynein, axonemal, heavy chain 2)
- Drc1 (dynein regulatory complex subunit 1)
- Drc7 (dynein regulatory complex subunit 7)
- DYNLT2
- Egr4 (early growth response 4)
- Elovl2 (ELOVL fatty acid elongase 2)
- Fbxo24 (F-box protein 24)
- Fhl5 (four and a half LIM domains 5)
- Fshr (follicle stimulating hormone receptor)
- Fyn (Fyn proto-oncogene, Src family tyrosine kinase)
- Galnt3 (polypeptide N-acetylgalactosaminyltransferase 3)
- Ggnbp1 (gametogenetin binding protein 1)
- Gmcl1 (germ cell-less, spermatogenesis associated 1)
- Golga2 (golgin A2)
- Golga3 (golgin A3)
- Gorasp2 (golgi reassembly stacking protein 2)
- Gpx4 (glutathione peroxidase 4)
- Gsk3a (glycogen synthase kinase 3 alpha)
- H1f7 (H1.7 linker histone)
- Hipk4 (homeodomain interacting protein kinase 4)
- Hmga2 (high mobility group AT-hook 2)
- Iftap (intraflagellar transport associated protein)
- Iqcg (IQ motif containing G)
- Kcng4 (potassium voltage-gated channel, subfamily G, member 4)
- Kdm3a (lysine (K)-specific demethylase 3A)
- Kmt2e (lysine (K)-specific methyltransferase 2E)
- Kpna2 (karyopherin subunit alpha 2)
- Kpna4 (karyopherin subunit alpha 4)
- Kpna6 (karyopherin subunit alpha 6)
- Lrguk (leucine-rich repeats and guanylate kinase domain containing)
- Lrrc46 (leucine rich repeat containing 46)
- Lztfl1 (leucine zipper transcription factor-like 1)
- Meig1 (meiosis expressed gene 1)
- Mkrn2 (makorin, ring finger protein, 2)
- Mtmr14 (myotubularin related protein 14)
- Ncoa5 (nuclear receptor coactivator 5)
- Nectin2 (nectin cell adhesion molecule 2)
- Npc1 (NPC intracellular cholesterol transporter 1)
- Oca2 (oculocutaneous albinism II)
- Orai1 (ORAI calcium release-activated calcium modulator 1)
- Osbp2 (oxysterol binding protein 2)
- Parp11 (poly (ADP-ribose) polymerase family, member 11)
- Pcsk4 (proprotein convertase subtilisin/kexin type 4)
- Pfn4 (profilin family, member 4)
- Pms2 (PMS1 homolog2, mismatch repair system component)
- Poc1b (POC1 centriolar protein B)
- Ppp1cc (protein phosphatase 1 catalytic subunit gamma)
- Prm2 (protamine 2)
- Prnd (prion like protein doppel)
- Prss21 (serine protease 21)
- Qki (quaking, KH domain containing RNA binding)
- Rapgef6 (Rap guanine nucleotide exchange factor (GEF) 6)
- Rimklb (ribosomal modification protein rimK-like family member B)
- Rsph1 (radial spoke head 1 homolog (Chlamydomonas))
- Septin12 (septin 12)
- Slc72a1 (solute carrier family 71 member 1)
- Spag17 (sperm associated antigen 17)
- Spag4 (sperm associated antigen 4)
- Spatc1l (spermatogenesis and centriole associated 1 like)
- Sypl1 (synaptophysin like 1)
- Tdrp (testis development related protein)
- Tnp2 (transition protein 2)
- Tsks (testis-specific serine kinase substrate)
- Tssk3 (testis-specific serine kinase 3)
- Ube2b (ubiquitin-conjugating enzyme E2B)
- Wdr62 (WD repeat domain 62)
- Wfs1 (wolframin ER transmembrane glycoprotein)
- Zfp42 (zinc finger protein 42)
